Organism: Homo sapiens
Source: Harmonizome dataset GeneRIF Biological Term Annotations
Set type: biological term
Association: gene-biological term associations from literature-supported statements describing functions of genes
Measurement: association by literature curation

Genes (334):
SP1, ATP2A3, SOCS1, LGALS3, CDKN1A, MUC2, SDC1, EDN1, MIR141, MSH6, VEGFA, NMB, CRIPTO, TPM3, AICDA, MDK, F2RL1, FBLN1, APC, SLC22A5, DEFB4A, H2BC10, RHOA, SLC2A1, TRAF3,
CALCA, CD44, HPSE, SLC15A1, CLCA4, F2RL3, WNT9A, ELK1, TGFBR2, PTP4A2, TP53, ATP5F1A, ERVW-1, FGF2, CD209, IL5, HSP90B1, HTR2B, PTP4A1, MUC1, ERBB2, CD4, PTGS2, TYMS, GHR,
CES2, SLC4A1, ITGB4, CHI3L1, CCL5, IL10, NR1H4, FUT2, PMS2, CCR6, CDKN2B, PPARG, HPGD, UBXN2A, MALL, NOD2, GDF15, SERPINF1, WT1, CLDN1, AQP8, LST1, ABCG2, MIR155, RARA,
CCL2, SOX9, SLC25A14, IRAG1, SOCS3, CXCL8, H2BC12, NFE2L2, LCN2, IGF2, MLH1, STAT3, CD82, LEP, DCN, MTHFR, ALPK2, EPOR, FLT1, STAT4, CCND1, EGFR, RASSF2, GPER1, CAMP,
GRM4, NTSR1, CD24, PTGS1, ELF3, HSPA1A, NOS2, MIR27B, CCKBR, SCNN1G, CABLES1, DPYD, PRKCD, KEAP1, FLT3, HNRNPK, CXCL16, ADORA2B, ARSB, IL2RA, JAK3, SNCA, BCHE, FN1, VDR,
H2BC21, MYB, MCM2, SMAD3, SELENBP1, TICAM1, MUC3A, PMP22, NMT1, SLC5A8, NTS, CRHR1, UGT1A, PRMT1, SLC11A2, RPS27L, THY1, TRG, CAV1, FAS, SRC, HDAC1, PROM1, CREB1, KRT7,
MMP7, MYOD1, IFNG, TLR2, CALB2, KLB, GHRL, PRKD1, TIE1, TOLLIP, PKD1, BCL2, IGFBP3, ITGAV, NCF1C, HLTF, ABCB1, SOD2, IL4, NOG, CHRM3, BIRC5, RBPJ, TST, MMP2,
NPSR1, ITGA6, IL18, BCL2L1, BRAF, TLR5, TLR4, ESR1, TNFSF10, ADORA1, CD83, FASLG, FAAH, CTNNB1, EPHB2, SHH, EEF1A1, NR3C1, NOTCH1, ADAMTS10, TAC1, KDR, GAST, CFLAR, SLC6A4,
BDNF, NKX2-3, KRAS, IL23A, EDN3, EBAG9, IL33, H2BC7, BAD, SLPI, H2BC6, ALPI, DSC2, SERPINB5, ADAM12, S100A4, MICA, CALD1, ADORA2A, CALR, MMP9, IGF1R, CYP2W1, FFAR3, HES1,
CACNA1C, BMP2, TNFRSF10A, GPBAR1, CXCL10, ABCC2, GSTP1, ALOX15, ADIPOQ, MLNR, KISS1, FOXM1, SLC16A1, CASR, CD80, EIF2S1, REG3A, CCL7, APOA1, CDH1, H2BC8, RACK1, TRA, DEFA1A3, IL31,
EPO, F3, ALDH1B1, TXNRD1, S100A9, RELA, IL24, IL22, ST14, TIMP1, STAT5A, NAMPT, OVGP1, MUC17, CNR1, GLI1, SMAD7, SCD, PTP4A3, SCNN1B, ITLN1, CD86, FUBP1, MUTYH, TLR3,
TNFSF15, SLC40A1, NFKB1, TAGAP, ITGB3, CHST4, POU5F1, RAC1, ESR2, TNF, TLR8, EGLN1, SMTN, SLC44A4, PHB1, CXCR3, MMP1, A4GALT, CXCL1, IL11RA, TNFRSF18, EGLN2, IL17A, TPH1, CCL11,
INS, CLU, PRKCB, DEFB1, IL17C, CDX2, ABCA5, SLC12A1, TCF7L2, CD274, MTAP, FGFR4, IL12B, FOXP3, NRAS, MFGE8, H2BC4, DSG2, NMBR, TACR2, BAG1, INSL5, MGMT, CCL20, ADAM15,
CYP27B1, MMP3, CSNK1D, IL1B, CD55, MKI67, MAPK14, PDCD4, TPSAB1

Gene set: colonic
